# PMC5545609 F4

Organism: Homo sapiens
Source: Enrichr library PFOCR Pathways 2023
Set type: genes read from a pathway figure of a published paper
Resource: https://pfocr.wikipathways.org/

Genes (9):
PFKFB3, PARP1, F2, GAPDH-PS15, GAPDH, G6PD, G6PDX, AR, F3

Study: PMC5545609
